neutrophil aggregation
Mus musculus, Gene Ontology annotations

The adhesion of one neutrophil to one or more other neutrophils via adhesion molecules.

Identifier: GO:0070488
Synonyms: neutrocyte aggregation; neutrophil leucocyte aggregation; neutrophil leukocyte aggregation; neutrophilic leucocyte aggregation; neutrophilic leukocyte aggregation
Parent terms: is a leukocyte aggregation
Aspect: biological process
Evidence codes: IBA biological aspect of ancestor; IEA electronic annotation; ISO sequence orthology; ISS sequence or structural similarity

Genes annotated directly (3):
- S100a9 (S100 calcium binding protein A9 (calgranulin B)): involved in, ISS; IBA; ISO
- S100a8 (S100 calcium binding protein A8 (calgranulin A)): involved in, ISS; IBA; IEA; ISO
- Gm5849 (predicted gene 5849): involved in, IBA; ISO
